Organism: Mus musculus
Source: miEAA, miRTarBase mature

microRNAs (25):
mmu-miR-34c-5p, mmu-miR-546, mmu-miR-329-3p, mmu-miR-3089-5p, mmu-miR-290a-5p, mmu-miR-34b-5p, mmu-miR-449a-5p, mmu-miR-3097-3p, mmu-miR-449b, mmu-miR-362-3p, mmu-miR-1195, mmu-miR-339-5p, mmu-miR-449c-5p, mmu-miR-10a-5p, mmu-miR-34a-5p, mmu-miR-706, mmu-miR-717, mmu-miR-1199-5p, mmu-miR-804, mmu-miR-709, mmu-miR-125a-3p, mmu-miR-292a-5p, mmu-miR-10b-5p, mmu-miR-665-3p, mmu-miR-1946b

microRNA set: Bloc1s3
